Organism: Mus musculus
Source: Gene Ontology annotations
Aspect: biological process
Evidence codes: IEA electronic annotation; IMP mutant phenotype; ISO sequence orthology

Genes annotated directly (7):
- Ifng (interferon gamma): involved in, ISO
- Il17a (interleukin 17A): involved in, IEA; ISO
- Il17ra (interleukin 17 receptor A): involved in, IEA; ISO
- Myd88 (myeloid differentiation primary response gene 88): involved in, IMP PMID:18203139
- Plcg2 (phospholipase C, gamma 2): involved in, IMP (occurs in dendritic cell; part of cell activation; part of cellular response to lectin) PMID:19136564
- Csf2 (colony stimulating factor 2 (granulocyte-macrophage)): involved in, IEA; ISO
- Clec7a (C-type lectin domain family 7, member a): involved in, IMP (occurs in dendritic cell; part of cell activation; part of response to yeast) PMID:19136564

GO term: positive regulation of interleukin-23 production
Any process that activates or increases the frequency, rate, or extent of interleukin-23 production.
Identifier: GO:0032747
Synonyms: positive regulation of IL-23 production; up regulation of interleukin-23 production; up-regulation of interleukin-23 production; upregulation of interleukin-23 production
Parent terms: is a positive regulation of cytokine production; is a regulation of interleukin-23 production
Regulates: positively regulates interleukin-23 production
